Organism: Xenopus laevis
Source: Alliance of Genome Resources disease annotations
Evidence codes: IEA electronic annotation

Associated genes (2):
- scn4a.L (sodium channel, voltage gated, type IV alpha subunit L homeolog): implicated via orthology, IEA based on SCN4A (Hsa)
- scn4a.S (sodium channel, voltage gated, type IV alpha subunit S homeolog): implicated via orthology, IEA based on SCN4A (Hsa)

Disease: congenital myasthenic syndrome 16
A congenital myasthenic syndrome that has material basis in heterozygous or homozygous mutation in the SCN4A gene on chromosome 17q23.
Identifier: DOID:0110682
Synonyms: CMS16; congenital myasthenic syndrome, acetazolamide-responsive; myasthenic syndrome due to mutation in SCN4A
Parent terms: is a autosomal recessive disease; is a congenital myasthenic syndrome
